Organism: Homo sapiens
Source: miEAA, miRTarBase mature

microRNAs (1):
hsa-miR-296-3p

microRNA set: RPF1
